Transcription factor: LHX9 (LIM homeobox 9)
Species: Homo sapiens
Database: ChEA3 tissue library, ovary
Content: genes co-expressed with the factor in samples of this tissue

Co-expressed genes (300):
SPRR2F, SCTR, MIOXP1, SLC20A1P2, GABRG1, BNC1, ALDH1A2, NPY1R, EPCIP, TLL1, IGHV3-19, SYT10, CALB2, TMSB4XP6, IGHV1-14, PDE8B, PPM1K, PTPRQ, PGR, FUCA1P1, AKIRIN1P1, MTRNR2L6, ITLN2, SSTR4, MTRNR2L11,
REEP1, DOCK11, SBSPON, PCARE, MNDA, KDR, TNXB, KCNA4, ITLN1, CLDN15, CRLS1, MBNL3, MTRNR2L8, FRAS1, MEDAG, RP11-379F4.1, ARHGAP18, RYR2, LONRF2, MTRNR2L1, CPED1, PCDH17, SERTM1, UPK3B, OR6M3P,
LGALS8, RP11-56H16.1, BICDL1, TXNIP, SLC30A4, MTRNR2L4, ADCYAP1, AADACL2, CPE, PDGFD, LSM1P1, SLC39A8, GALNT9, SVEP1, TBC1D2B, LRRN4, PLCE1, TRIM67, SYT4, LAMA4, MTRNR2L10, ANXA8, PCDH9, IL16, ARHGAP44,
CES5AP1, SMPD3, ABCA8, ARAP2, TACC1, ILDR2, NELL2, PLSCR4, CORO2B, GADL1, CLEC4M, DDI1, PITPNC1, HSPA12A, PDE7B, NDNF, DIXDC1, RP11-301M17.2, CYBRD1, CNGB3, RPS29P2, DOCK5, KCNT2, HAS1, MTRNR2L12,
SLC25A27, RTN1, RAB11FIP2, RIMKLBP2, RERG, AQP9, POLR2M, TMEM26, HOXD9, RP11-96K14.1, RP11-885L14.1, SSTR3, RIC3, PDGFRA, TMEM151A, DMD, SEMA5A, ZBTB20, RPL12P24, HBB, ZNF641, GATA4, RAB27B, IGHVII-15-1, DSCAML1,
CALCOCO1, ZCCHC12, PARD3B, ARRDC4, PTGDR, FER, EPB42, GIPC2, IFI16, DDX17, EMB, BDH2, FAM153B, SFRP1, IGHVII-74-1, BNC2, SLC4A4, ANXA8L1, OGN, SH3RF2, UBXN10, TMT1A, C4A, PNRC1, CTXN3,
CFAP221, PEX5L, RP11-925D8.3, RGS5, KCTD8, IGLV3-27, ADGRD1, FRMD4B, AOX1, PWWP3B, RPL7P29, EFNB3, DAPK1, GSDME, PTGIS, RP11-456J20.2, CACNB2, RP11-287J9.1, SNX1, CFI, CMTM4, BLTP1, LIFR, MTUS1, C7,
DSC3, PLA2R1, DPYD, ATP8A1, FAM153CP, TIAM1, CMAHP, AP000857.2, NPY5R, SDAD1P4, ZFPM2, SIGLEC11, CDC14A, DADB-110M10.7, XXBAC-BPG32J3.19, STK31, LXN, HBA2, PODXL, CADPS2, PODN, CLK1, ZNRF2P3, ZNF483, RP11-301A5.2,
HIPK3, SNRPGP10, AP000769.1, CCDC68, MRPS36P4, TPD52L1, CLIP4, CMYA5, SEMA3C, RP11-382N13.4, PLCL2, CELF2, IGHVIII-20-2, INSYN1, RNF186, DTNA, AKAP11, SCARB2, MCTP2, MTURN, RALGAPA1, STK26, PEG3, RNFT1P2, GPRASP1,
PRXL2A, SECISBP2, KNDC1, RP11-367O10.1, NPHS2, FRY, AKT3, DCN, DENND4C, NBR1, PJA2, NLGN4X, AC104058.1, PAICSP7, KLHDC8A, CNTN1, CALCRL, MTCO1P40, DENND4A, GXYLT2, DGKH, FAM13C, BLTP3A, PALS2, SPTAN1,
RICTOR, MMP28, TEF, FYCO1, GATA5, RP11-63E5.1, CHD9, VPS13C, H6PD, PRKAR1A, WDFY3, TNFRSF8, RP11-494K3.2, LDHAL6EP, RGS4, DOP1A, ATM, CUX1, ATOSA, NFIA, HTRA1, MMP24, ZNF594, RAB40A, GS1-214D18.3,
RBM43, PTPN13, PROS1, LAMA2, NR2C2, ZNF516, RP11-86K22.1, GFPT2, LHX2, AC069063.1, C4B, RP11-311B14.1, BBS2, IGHV3OR15-7, CRYBG3, RP11-386I14.3, BTAF1, KAT2B, RPS3P1, ATF7IP, RP3-453I5.2, KBTBD11, PNRC2, AC007283.4, RP4-775C13.2
